synaptonemal complex disassembly
Caenorhabditis elegans, Gene Ontology annotations

The controlled breakdown of a synaptonemal complex.

Identifier: GO:0070194
Parent terms: is a cellular component disassembly; is a synaptonemal complex organization
Aspect: biological process
Evidence codes: IGI genetic interaction; IMP mutant phenotype

Genes annotated directly (2):
- smo-1 (Small ubiquitin-related modifier): involved in, IGI with zhp-3 PMID:18949042; IMP PMID:18949042
- zhp-3 (Zip homologous protein 3): involved in, IGI with smo-1 PMID:18949042; IMP PMID:18949042
